Organism: Homo sapiens
Source: HGNC gene groups

Members (6):
SEC14L1, SEC14L2, SEC14L3, SEC14L4, SEC14L5, SEC14L6

Gene group: SEC14 family (SEC14)
References: PMID:41298368.
Identifier: HGNC group 1063
Parent terms: subgroup of GOLD domain containing; subgroup of CRAL-TRIO lipid binding domain containing
